regulation of cytoskeleton organization
Bos taurus, Gene Ontology annotations

Any process that modulates the frequency, rate or extent of the formation, arrangement of constituent parts, or disassembly of cytoskeletal structures.

Identifier: GO:0051493
Synonyms: regulation of cytoskeleton organisation
Parent terms: is a regulation of organelle organization
Regulates: regulates cytoskeleton organization
Child terms with annotated genes: regulation of actin cytoskeleton organization (195); negative regulation of cytoskeleton organization (95); positive regulation of cytoskeleton organization (102); regulation of microtubule cytoskeleton organization (98)
Aspect: biological process
Evidence codes: IBA biological aspect of ancestor; IEA electronic annotation

Genes annotated directly (2):
- SPEF1 (sperm flagellar 1): involved in, IBA
- TAOK1 (TAO kinase 1): involved in, IBA

Genes annotated directly: involved in, IEA (7):
CAPN6 CDK5R2 F11R NEXN PAK2 PLXNB1 SYDE1

Further genes annotated to more specific terms (296):
CIB1, EPHA3, GAS2L2, CYRIA, GIT1, PIK3CA, PSRC1, LPAR1, ARHGEF5, RHOD, CAPG, FHOD1, CHMP1B, ANKRD53, GSK3A, CCSAP, ARPIN, CGNL1, NAA20, NAV3, ALOX15, CFL2, CYRIB, ARPC5L, STMN4,
KANK2, TWF2, AP1AR, VIL1, MAP1S, CCNF, SENP6, RHOBTB1, ASAP3, CRACD, F1N1C2, RHOBTB2, MAPRE3, BMERB1, TPPP, TWF1, MAPRE2, ACTG1, GSN, TMSB4, KANK1, SNCA, MTOR, STMND1, ARHGEF18,
PLEK, INPP5K, GNAI1, CKAP2, SPTBN4, CAPZB, CORO1B, ARFIP1, SASS6, CCDC15, BAIAP2L2, DRG1, PPM1E, FSD1, DBNL, RAC2, CEP120, APC, CYFIP2, PPP1R35, ROCK2, TOGARAM1, RHOF, MAP6, SYNPO2L,
GSK3B, PAFAH1B1, AVIL, KIF21A, LMOD2, CYFIP1, IQGAP1, GMFG, VPS4B, CDK5R1, POC1B, ARFIP2, EFNA5, AURKB, TAOK2, WASF3, PLK1, MAPK15, TMOD3, CSF3, STMN2, RBM14, MAP2, CHMP3, S100A10,
PLEKHG2, TPR, TBCD, RAE1, LMOD1, SCIN, PRKACA, SLAIN2, CAPZA1, CHMP5, ARPC5, INPP5J, SH3BP1, TMOD4, HDGFL3, CENATAC, NCKAP1L, DLC1, DIXDC1, BICD2, SPTBN2, SFRP1, RASA1, MTPN, EPS8,
CCL26, PRKCD, VILL, RHPN2, HRG, DSTN, BAIAP2L1, PDGFRB, PAK1, RAB40B, SERPINF2, MYOC, ARHGEF19, CHMP6, ARFGEF1, IQGAP2, PFDN2, APOA1, HRAS, EML2, HIP1R, RHOA, SKA3, STMN1, SPAST,
PRKCE, FER, CCDC88A, EVL, MAP1A, PAK3, PLK4, SYNPO, RND1, CAV3, WASF2, NF2, CDC42EP5, SWAP70, GBA2, KATNB1, TRPM2, ECT2, EML3, GPM6B, SKA1, STIL, WHAMM, CAMSAP2, MAP6D1,
AKAP9, BAIAP2, CLIP3, ODAM, PDXP, CAPZA3, ACTN2, ARHGEF10L, CEP70, EDN1, SPAG5, BICD1, CAPZA2, MLST8, BST1, VASP, PEAK3, TMOD2, TPX2, TMOD1, ADD2, NUP62, RAC1, LIMA1, SVIL,
HAX1, WDR1, HSPA1A, SSH2, ARAP3, PLXNA3, PYCARD, ARHGEF2, SORBS3, GMFB, E1BHJ0, LATS1, ARHGEF15, NCKAP1, CDC42EP4, KAT2B, ARF1, ARHGEF10, F2RL1, SPTBN1, CDK10, ATAT1, LIMK1, DNAI3, CORO1A,
EPHA1, RND2, PHLDB2, NRP1, ITGB1BP1, CARMIL3, MYO3A, NCK1, PTK2B, CDC42EP1, XIRP2, COTL1, DMTN, KAT2A, ADD3, ROCK1, WAS, CDC42EP2, WASF1, CDH5, PLEKHH2, WNT4, FCHSD2, ARHGAP18, CAMSAP1,
PFN2, MAPRE1, ARHGAP35, SSH3, IFT54, PPM1F, GAS2L1, PROX1, TUBB4A, CLASP1, ARF6, STMN3, PFN1, A0A3Q1LQQ1, CLASP2, DYNC1H1, ABITRAM, ARL2, SKA2, MARK2, PFN3, HCK, CDK2AP2, KANK3, CHMP4C,
SAXO6, SSH1, CEP295, TTBK2, CCL11, RHOC, SPTB, MYO3B, FKBP4, BMP10, TESK1, KANK4, HCLS1, MAP1B, ABL1, LMOD3, CSF1R, PICK1, SIGLEC15, CHMP4A, CKAP5
